Curated Gene Ontology annotations of one organism
Evidence codes: ISS sequence or structural similarity

Golgi apparatus (cellular component, GO:0005794)
- PRNP (Major prion protein): located in, ISS

cytoplasm (cellular component, GO:0005737)
- SRY (Sex-determining region Y protein): located in, ISS

membrane raft (cellular component, GO:0045121)
- PRNP: colocalizes with, ISS

mitochondrial inner membrane (cellular component, GO:0005743)
- MT-CYB (Cytochrome b): located in, ISS

nuclear speck (cellular component, GO:0016607)
- SRY: located in, ISS

nucleus (cellular component, GO:0005634)
- SRY: located in, ISS

plasma membrane (cellular component, GO:0005886)
- PRNP: located in, ISS

copper ion binding (molecular function, GO:0005507)
- PRNP: enables, ISS

Organism: Moschus chrysogaster
